Relations of Homo sapiens SIK1 in MSigDB transcription factor motif sets, through Pathway Commons

SIK1 has its expression controlled by ATF1; ATF2; ATF3; ATF4; CREB1; E2F1; E4F1; FOXN1; JUN; MIF; NF1; RFX1; RXRB.